# integrin alpha11-beta1 complex

Organism: Homo sapiens
Source: Gene Ontology annotations
Aspect: cellular component
Evidence codes: IBA biological aspect of ancestor; IDA direct assay; NAS non-traceable author statement

An integrin complex that comprises one alpha11 subunit and one beta1 subunit.

Genes annotated directly (2):
- ITGA11 (integrin subunit alpha 11): part of, NAS PMID:19693543; IDA PMID:24823363; IBA
- ITGB1 (integrin subunit beta 1): part of, NAS PMID:19693543; IDA PMID:24823363

Identifier: GO:0034681
Synonyms: alpha11-beta1 integrin complex
Parent terms: is a integrin complex
